BL5786 (WRAP53)
Homo sapiens, Harmonizome dataset NURSA Protein Complexes

Set type: protein complex
Association: protein-protein complex associations by identification of protein in complex recovered using IP-MS
Measurement: protein complex by immuno-precipitation followed by mass spectrometry

Genes (74):
- ORC6 (origin recognition complex subunit 6)
- HSPA8 (heat shock protein family A (Hsp70) member 8)
- FLNA (filamin A)
- FHIP1A (FHF complex subunit HOOK interacting protein 1A)
- WRAP53 (WD repeat containing antisense to TP53)
- DSP (desmoplakin)
- RUVBL2 (RuvB like AAA ATPase 2)
- RUVBL1 (RuvB like AAA ATPase 1)
- TUBA3E (tubulin alpha 3e)
- RPLP1 (ribosomal protein lateral stalk subunit P1)
- ZNHIT6 (zinc finger HIT-type containing 6)
- HNRNPU (heterogeneous nuclear ribonucleoprotein U)
- DHX57 (DExH-box helicase 57)
- TCP1 (t-complex 1)
- CLTCL1 (clathrin heavy chain like 1)
- DKC1 (dyskerin pseudouridine synthase 1)
- MATR3 (matrin 3)
- HOXD10 (homeobox D10)
- PLCB4 (phospholipase C beta 4)
- GAPDH (glyceraldehyde-3-phosphate dehydrogenase)
- TUBB (tubulin beta class I)
- AKTIP (AKT interacting protein)
- PRDX1 (peroxiredoxin 1)
- HSPA2 (heat shock protein family A (Hsp70) member 2)
- CMAS (cytidine monophosphate N-acetylneuraminic acid synthetase)
- UTP15 (UTP15 small subunit processome component)
- JUP (junction plakoglobin)
- HSPA5 (heat shock protein family A (Hsp70) member 5)
- LMNA (lamin A/C)
- NES (nestin)
- PGAM2 (phosphoglycerate mutase 2)
- SHKBP1 (SH3KBP1 binding protein 1)
- ENO1 (enolase 1)
- GAR1 (GAR1 ribonucleoprotein)
- CLTC (clathrin heavy chain)
- TRIM21 (tripartite motif containing 21)
- HSPA1B (heat shock protein family A (Hsp70) member 1B)
- COIL (coilin)
- HSPA6 (heat shock protein family A (Hsp70) member 6)
- FHIP1B (FHF complex subunit HOOK interacting protein 1B)
- CCT3 (chaperonin containing TCP1 subunit 3)
- TRMT5 (tRNA methyltransferase 5)
- HSPA1L (heat shock protein family A (Hsp70) member 1 like)
- HNRNPK (heterogeneous nuclear ribonucleoprotein K)
- SNRPA1 (small nuclear ribonucleoprotein polypeptide A')
- RPL8 (ribosomal protein L8)
- LRRC10 (leucine rich repeat containing 10)
- TOE1 (target of EGR1, exonuclease)
- FN1 (fibronectin 1)
- SEPTIN10 (septin 10)
- FLG2 (filaggrin 2)
- TRIP13 (thyroid hormone receptor interactor 13)
- DDX39A (DExD-box helicase 39A)
- ANKRD62 (ankyrin repeat domain 62)
- RAB33B (RAB33B, member RAS oncogene family)
- WDR43 (WD repeat domain 43)
- NHP2 (NHP2 ribonucleoprotein)
- DDX17 (DEAD-box helicase 17)
- EEF1A1 (eukaryotic translation elongation factor 1 alpha 1)
- CCT8 (chaperonin containing TCP1 subunit 8)
- TUBB6 (tubulin beta 6 class V)
- TUBA1C (tubulin alpha 1c)
- NUMA1 (nuclear mitotic apparatus protein 1)
- RPS8 (ribosomal protein S8)
- DCD (dermcidin)
- TUBB4B (tubulin beta 4B class IVb)
- UNC13C (unc-13 homolog C)
- HSP90AB1 (heat shock protein 90 alpha family class B member 1)
- ACTL6A (actin like 6A)
- RPLP0 (ribosomal protein lateral stalk subunit P0)
- HOOK3 (hook microtubule tethering protein 3)
- MAD1L1 (mitotic arrest deficient 1 like 1)
- OSER1 (oxidative stress responsive serine rich 1)
- TRMO (tRNA methyltransferase O)
